# regulation of RNA splicing

Organism: Bos taurus
Source: Gene Ontology annotations
Aspect: biological process
Evidence codes: IBA biological aspect of ancestor; IEA electronic annotation; ISS sequence or structural similarity

Any process that modulates the frequency, rate or extent of RNA splicing, the process of removing sections of the primary RNA transcript to remove sequences not present in the mature form of the RNA and joining the remaining sections to form the mature form of the RNA.

Genes annotated directly (3):
- HNRNPF (heterogeneous nuclear ribonucleoprotein F): involved in, ISS; IBA
- CLK3 (CDC like kinase 3): involved in, ISS; IBA
- SNRNP70 (small nuclear ribonucleoprotein U1 subunit 70): involved in, ISS; IEA

Genes annotated directly: involved in, IEA (15):
BRDT, CCNL1, CCNL2, ESRP2, FAM50A, FASTK, FUS, HNRNPA1, HNRNPH1, ILDR1, ILDR2, RBFOX1, RBFOX2, RBFOX3, SON

Genes annotated directly: involved in, IBA; IEA (9):
- AHNAK (AHNAK nucleoprotein)
- CLK1 (CDC like kinase 1)
- CLK2 (CDC like kinase 2)
- CLK4 (CDC like kinase 4)
- ESRP1 (epithelial splicing regulatory protein 1)
- LOC788414 (epithelial splicing regulatory protein 1)
- MBNL1 (muscleblind like splicing regulator 1)
- RBM38 (RNA binding motif protein 38)
- SRRM4 (serine/arginine repetitive matrix 4)

Genes annotated directly: involved in, IBA (9):
HNRNPLL, AFF2, HNRNPL, PRX, RBM12, AKAP17A, PTBP1, HNRNPH2, LOC540405

Genes annotated directly: involved in, ISS (4):
SRSF1, TRA2B, ZNF326, NSRP1

Further genes annotated to more specific terms (67):
FAM120A, THUMPD2, LARP7, HABP4, ANGEL2, RBM15, H1-2, PIK3R1, SRSF7, RBM47, RBM15B, RNPS1, SNW1, ZPR1, C1QBP, KHDRBS3, DAZAP1, H1-3, METTL16, QKI, CELF3, RBM8A, RBM22, SMU1, KHDRBS2,
TIA1, MYOD1, SRSF2, RBM25, DYRK1A, SRSF3, CELF5, SAP18, PTBP2, SRRM1, SRSF12, THRAP3, SRSF6, NCBP1, RBMXL2, NUP98, RBM4, DDX17, KHDRBS1, JMJD6, PCBP4, RBM24, RPS6KB1, ARGLU1, FMR1,
RBM5, RBM20, NOVA2, RBM14, WTAP, RBM11, HNRNPK, PUF60, SLC38A2, EIF4A3, DDX5, CDK11, MAGOH, ERN1, RBM7, SETX, SRSF10

Identifier: GO:0043484
Parent terms: is a regulation of gene expression; is a regulation of primary metabolic process
Regulates: regulates RNA splicing
Child terms with annotated genes: negative regulation of RNA splicing (13); positive regulation of RNA splicing (20); regulation of mRNA splicing, via spliceosome (68)
